# Col8a1

Organism: Mus musculus
Source: miEAA, miRTarBase mature

microRNAs (8):
mmu-miR-1188-5p, mmu-miR-129-5p, mmu-miR-1970, mmu-miR-466i-3p, mmu-miR-5101, mmu-miR-532-5p, mmu-miR-599, mmu-miR-709
